Organism: Canis lupus familiaris
Source: Gene Ontology annotations
Aspect: biological process
Evidence codes: IEA electronic annotation; ISS sequence or structural similarity

Genes annotated directly (3):
- FGF1 (fibroblast growth factor 1): involved in, IEA; ISS
- ADAMTS12 (ADAM metallopeptidase with thrombospondin type 1 motif 12): involved in, IEA
- CXCL10 (C-X-C motif chemokine ligand 10): involved in, IEA

GO term: regulation of endothelial tube morphogenesis
Any process that modulates the frequency, rate or extent of endothelial tube morphogenesis.
Identifier: GO:1901509
Parent terms: is a regulation of morphogenesis of an epithelium
Regulates: regulates endothelial tube morphogenesis
